Gene set: glucocorticoid-remediable aldosteronism
Species: Homo sapiens
Database: Harmonizome dataset DISEASES Text-mining Gene-Disease Association Evidence Scores 2025
Description: OMIM mapping confirmed by DO. [SN]. (Human Disease Ontology, DOID_14080)
Set type: disease
Association: gene-disease associations from automated text-mining of biomedical literature
Measurement: association by text-mining

Genes (143):
CYP11B2, CYP11B1, GZMB, KCNJ5, GZMA, REN, POMC, NR3C2, PRF1, HSD11B2, NR3C1, CLCN2, CACNA1H, NOL9, ATP2B3, CACNA1D, TSC22D3, ATP1A1, ATP1A4, AGT, WNK4, FKBP5, ATP1A3, FKBP4, SCNN1G,
GNRH1, SCNN1B, CYP17A1, WNK1, MC2R, ARMC5, HSD11B1, SERPINB9, GZMK, KCNA3, KCNJ1, KLHL3, CRH, CD8A, ADD1, GNLY, RAB3IL1, SGK1, CYP21A2, FASLG, HSP90AB1, IL2, HSP90AA1, SERPINA6, HSD3B2,
LGALS4, IFNG, GMEB1, TNF, CD4, PRKAR1A, SLC12A3, GZMM, ACE, STAR, SCNN1A, IL6, PDE3A, HSPA4, PRKACA, LAMP1, AGTR1, NEDD4L, SERPINB4, DUSP1, IL1B, KLRK1, EOMES, IL10, HSD11B1L,
CD28, GZMH, NCAM1, GCGR, KLRC2, PRKACB, CREB1, ASIC2, GLS2, DNAH8, ADRB2, NR0B1, IL4, GPR162, KLRC1, KCNK9, TBX21, SERPINB1, NCOR1, PRKACG, IL17A, CASP3, GMEB2, VSNL1, HDAC2,
DFFA, ADD2, NCR3, ZMIZ2, NELFB, CD27, ELL, GORASP2, CYP11A1, FOXP3, CUL3, RPF1, CCR7, NPPA, USP40, PHLDA2, PDE8B, CTSC, LHCGR, NR1H2, NEDD4, ALB, INS, ARHGAP36, TEAD4,
NCR1, ADD3, IPO13, MEN1, CTNNB1, ANXA1, FOS, KCNJ3, GLS, GHRH, WDR6, NUP62, B3GAT1, KCNK3, NFKB1, BCL2, PDE11A, PKD2L1
